Organism: Homo sapiens
Source: Harmonizome dataset CCLE Cell Line Gene CNV Profiles
Set type: cell line
Association: gene-cell line associations by copy number variation of gene across cell lines
Measurement: copy number variation by microarray

High copy number (1210):
BEX5, RADX, PSMD10, RIPPLY1, NOX1, SPANXD, DNAAF6, ARMCX6, ARMCX5, ARMCX3, ARMCX2, ARMCX1, TMSB15A, NXF4, NXF5, NUP62CL, CSTF2, MAGEC3, GPRASP2, GPRASP1, TCEAL2, TCEAL6, PRPS1, ATG4A, TSC22D3,
IRS4, MID2, TEX13B, COL4A6, COL4A5, ZMAT1, PWWP3B, CLDN2, RBM41, VSIG1, ARMCX5-GPRASP2, XKRX, GPRASP3, GCFC2, LCE1D, B3GNT2, MIR5192, COMMD1, IL13RA2, KCTD8, TRPC5, TRPC5OS, DCX, SERTM2, GUCY2F,
ACSL4, KCNE5, NXT2, CAPN6, CENPI, DRP2, ARL13A, RNF128, PCDH19, TAF7L, SLC6A14, LHFPL1, MIR1911, RPL36A-HNRNPH2, MIR1298, ARMCX4, MIR4329, SYTL4, TNMD, HNRNPH2, CT83, XRCC6P5, TIMM8A, LONRF3, TBC1D8B,
RAP2C, BTK, AGTR2, SRPX2, RPL36A, GLA, AMOT, ARHGAP36, ENOX2, FRMD7, STK26, GRIA3, SCAPER, CFHR2, CFHR5, SNORA35, MIR1912, MIR764, MIR1264, NRXN1, LRCH2, LUZP4, RBMXL3, MCTS1, C1GALT1C1,
CUL4B, MBNL3, NXF3, BEX1, LINC00630, RAB40AL, ALG13, CRIPTO3, RTL9, TMEM164, SNORD96B, MIR3978, ETDB, GPC4, PABIR2, PABIR3, TMEM31, PLAC1, ZNF75D, SMIM10, IGSF1, ZCCHC12, ZCCHC18, PHF6, DOCK11,
WDR44, MIR18B, LOC286437, CT55, MIR450A1, MIR450A2, MIR424, TRMT2B, MIR92A2, MIR503, TFDP3, CCDC160, HS6ST2-AS1, MIR450B, LINC00629, MAGEC1, MIR106A, FAM199X, MIR363, MIR448, PLP1, MIR20B, GLRA4, ESX1, SMIM10L2B,
TEX13A, RAB9B, ACTRT1, HPRT1, SMIM10L2A, MIR1277, MIR19B2, MIR542, OR13H1, RTL8B, RTL8A, RTL8C, INTS6L, SERPINA7, TSPAN6, ZNF449, MIR503HG, MOSPD1, MAGEC2, SHKBP1, LTBP4, GPR119, SLC25A14, RBMX2, RAB33A,
ZNF280C, MIR890, MIR891A, MIR891B, MIR888, MIR892A, MIR892B, SPANXN4, SLITRK2, LOC100129520, SRD5A1P1, F9, ARHGEF6, CD40LG, MIR934, LINC00892, FHL1, GPR101, ADGRG4, MMGT1, SLC9A6, ZIC3, SPANXB1, MIR504, FGF13-AS1,
FGF13, USP26, MAP7D3, CFHR4, LOC728819, LINC01121, MIR548AD, SIX3, LRPPRC, PREPL, SIX2, SLC3A1, PPM1B, DYNC2LI1, ABCG5, PLEKHH2, SRBD1, CT47A7, CT47A4, CT47A3, CT47A2, CT47A1, CT47A9, CT47A8, GLUD2,
CT47B1, CT47A6, CT47A5, CT47A12, CT47A11, CT47A10, SLC25A5-AS1, PGRMC1, SLC25A5, MIR766, ATP1B4, STEEP1, UPF3B, UBE2A, NDUFA1, SEPTIN6, RNF113A, TMEM255A, LAMP2, ZBTB33, RHOXF1, NKAPP1, NKRF, SOWAHD, RPL39,
SNORA69, PDCD5, ZNF507, LOC400684, MIR320D2, SLC7A9, ANKRD27, RGS9BP, TDRD12, NUDT19, CDR1, CXorf66, MIR505, LINC00632, SOX3, ATP11C, STAG2, XIAP, PAK3, CHRDL1, AMMECR1, PABPC5, RTL4, NRK, MIR548AN,
IL13RA1, MIR514A1, SPANXN2, UBE2NL, BLVRB, SERTAD3, SPTBN4, SMARCA1, BCORL1, APLN, ELF4, XPNPEP2, AIFM1, SASH3, OCRL, MIR510, MIR509-2, MIR509-1, MIR509-3, MIR506, MIR514B, MIR507, MIR508, SPANXN3, SLITRK4,
BEX4, DCAF12L2, BRS3, HTATSF1, VGLL1, SPANXC, SNORD61, RBMX, LDOC1, ERLEC1, CHAC2, MIR3682, GPR75, PSME4, LHCGR, STON1, FOXN2, PPP1R21, MSH6, FBXO11, TMEM247, ATP6V1E2, CRIPT, RHOQ, PIGF,
CALM2, LINC01118, LINC01119, MCFD2, KCNG3, LOC388942, TTC7A, LINC02898, ABCG8, STPG4, HTR2C, HS6ST2, PKDCC, VRK2, SLC25A43, CEP89, LINC03103, DPY19L3, MCF2, THOC2, SOCS5, LRRTM4, PLD3, HIPK4, PRX,
SERTAD1, MORF4L2-AS1, MORF4L2, TCEAL3, TCEAL1, TCEAL4, CT45A2, GPC3, KIAA1210, FIRRE, SLC25A53, PLS3, TMEM35A, CFH, UTP14A, ZDHHC9, SPANXN1, BEX2, BEX3, TCEAL9, RAB40A, TCEAL7, TCEAL5, TCEAL8, PRR32,
DCAF12L1, CT45A6, CFAP36, PPP4R3B, TSHZ3, SUPT3H, FMR1, FMR1-AS1, FMR1NB, MIR548I4, H2BW2, GPR75-ASB3, ASB3, RPS27A, MTIF2, CLHC1, PRORSD1P, ZNF711, POF1B, UBE2DNL, FSHR, GTF2A1L, STON1-GTF2A1L, EPAS1, EPCAM,
MIR559, KCNK12, MSH2, PRKCE, LCE1E, CAMKMT, EML4, CLIC2, TMLHE, ZNF536, PNPT1, AK5, CCNP, TTC9B, AKT2, MIR641, C19orf47, KLHL13, MRPL19, SH2D1A, TSPYL6, MIR217, MIR216A, EFEMP1, CCDC85A,
MIR558, FAM161A, CCT4, FANCL, APOOL, SATL1, MTA3, HAAO, OXER1, FBL, LEUTX, DYRK1B, COX7A2L, BRCC3, MTCP1, CMC4, FUNDC2, RAB39B, CT45A3, CT45A5, LINC01122, NKAP, RBM33, LOC643486, BIRC6,
MAP3K10, IL1RAPL2, CT45A1, TMSB15B, SMARCE1, SAGE1, CIMIP6, MIR216B, ZNF546, PSMC4, ZNF780A, ZNF780B, NCAM2, H2BW1, BCL11A, GRIK2, TMPRSS11E, SMIM9, F8, PEX13, DEMA1, LOC339803, SANBR, LGALS14, LGALS16,
LGALS17A, CLC, MIR4432, RTN4, XPO1, OR13C5, FCGBP, AHSA2P, PUS10, EML6, SNORA70B, REL-DT, REL, PAPOLG, AKAP14, RGPD4-DT, MIR2114, MAMLD1, CACNA1B, RPL23AP32, MAGEA1, ZNF275, C19orf12, OR13C2, FAAP24,
VBP1, URI1, USP34, TIPARP-AS1, TIPARP, ANKRD30BP2, MIR514A3, MIR514A2, ZNF302, HPN, FXYD3, ZNF792, SCN1B, FXYD7, FXYD1, LGI4, GRAMD1A, HPN-AS1, FXYD5, PA2G4P4, LINC00886, EOLA2-DT, EOLA2, SCGB1B2P, WTIP,
LSM14A, KCTD15, LINC01126, ZFP36L2, GARRE1, PDCD2L, GPI, CEBPA-DT, CEBPG, PEPD, PIK3CA, DNAAF10, PNO1, FAM187B, UBA2, GPATCH1, RHPN2, PLEKHF1, STAMBP, C2orf78, DUSP11, ACTG2, TPRKB, DGUOK, HAMP,
USF2, MTHFD2, TET3, MOB1A, BOLA3-DT, BOLA3, SCGB2B2, SCGB2B3P, EOLA1-DT, IDS, MAGEA11, LBX2, PCGF1, TLX2, LBX2-AS1, WBP1, DQX1, MOGS, TTC31, CCDC142, MRPL53, INO80B-WBP1, C2orf81, WDR54, INO80B,
RTKN, HK2, SEMA4F, POLE4, DOK1, M1AP, CEBPA, MIR5196, CD22, FFAR1, SLC7A10, LRP3, TACR1, MTM1, MAG, AUP1, LOXL3, HTRA2, CHST8, LEKR1, EGR4, BMP10, ARHGAP25, PROKR1, C1D,
CNRIP1, PLEK, PPP3R1, FBXO48, LSR, CCNE1, RAB11FIP5, LINC00904, LOC400685, NFU1, LOC100133920, SNORA36C, GFPT1, ZNF599, ZNF181, WDR88, ZNF30, EOLA1, TMEM185A, SLC4A5, DCTN1, DCTN1-AS1, MIR5000, MEIS1-AS3, MIR4778,
ETAA1, MTMR1, THADA, ADAM5, CCT7, FBXO41, SMYD5, NOTO, PRADC1, GKN2, MIR3126, MTLN, LOC100507334, EMD, FLNA, EMX1, SPR, ANTXR1, EVA1A, LOC643542, TGIF2LX, MAGEA8, LINC00662, ALMS1, AFF2,
NAP1L3, FAM133A, CPXCR1, LOC644838, DYSF, ZNF638, SHISAL2A, NAT8, HMGB3, CD99L2, SNRNP27, GKN1, PTPRC, SFXN5, COA7, ZYG11B, AAK1, ATP6V1G3, CYP26B1, TGFA, MIR4330, CFHR3, ANKRD53, CLEC4F, FIGLA,
CD207, ATP6V1B1, OR7E91P, TEX261, MXD1, ASPRV1, MIR181B1, MIR181A1, MIR4735, ENTPD8, NSMF, NOXA1, VAX2, PXDNL, CYLC2, MPHOSPH10, PAIP2B, VMA21, GPR50, PRRG3, FATE1, CNGA2, MIR452, GABRE, MAGEA4,
MAGEA5P, MIR105-2, MIR105-1, MIR767, SPTBN1, GMCL1, CNTLN, SLC71A1, SLC35A3, SASS6, AGL, ADD2, KANK1, APLF, PNMA5, PNMA3, PCYOX1, SNRPG, TIMCC, TIA1, CRB1, PASD1, MAGEA12, MAGEA3, MAGEA10,
MAGEA6, CSAG1, LOC100533997, ZBTB41, LINC00309, SERTAD2, LOC339807, DIPK2A, PXYLP1, SLC25A36, TRMT13, KLHL4, ACTR2, PNCK, SLC6A8, DUSP9, CCNQ, POTED, SLC1A4, LOC400958, CEP68, SSR4, IDH3G, PLXNB3, PDZD4,
SRPK3, BCAP31, ABCD1, L1CAM, KCNT2, UGP2, TMEM17, F13B, CETN2, ACYP2, PAQR9, LOC100507389, FAM3A, ASPM, NSDHL, MIR5698, CHM, PALMD, LOC100132215, OTX1, DBIL5P2, PCBP1, LHX9, C1orf53, SUPT5H,
DLL3, TIMM50, LOC100129935, EID2B, EID2, SELENOV, LGALS13, GABRQ, UBE2E3, DENND1B, VPS54, POU3F4, MDH1, LOC100289361, CHST2, U2SURP, SPRED2, LGALSL, PCBP1-AS1, ANXA4, PLPPR5, MIR4434, AFTPH, RAB1A, SPSB4,
WDPCP, BGN, OPN1MW, OPN1MW2, AVPR2, NAA10, RENBP, THAP1, SLC9A9-AS1, SPANXA2-OT1, G6PD, IKBKG, CTAG2, MEIS1, C2orf42, PLEKHG2, RPS16, XRN1, GABRA3, TSPAN14, NAT8B, SNX7, NEK7, TKTL1, MIR718,
IRAK1, ATP2B3, TEX28, HCFC1, TMEM187, MIR3202-2, MIR3202-1, OPN1LW, ZFP92, HAUS7, BCYRN1, MIR4469, RNF170, ARHGAP4, CHRNA6, PLPPR4, RNF7, ZIC4, ZIC1, GRK7, ATP1B3, SNORA70, RPL10, SLC10A3, ZNF185,
DKC1, SNORA36A, MIR664B, GAB3, SNORA56, LINC01816, PCOLCE2, SYCN, NCCRP1, TRPC1, SH2D4B, SLC25A51P1, IER5L, SH3GLB2, DOLPP1, CRAT, MIGA2, EHBP1, PTPA, RASA2, MIR548AQ, ZBTB38, C9orf50, NTMT1, ASB6,
EXOC6B, MECP2, TREX2, IFNL2, HOOK3, C2orf80, SPAG17, SYT14P1, LOC550113, LOC100129620, DNASE1L1, TAFAZZIN, ATP6AP1, GDI1, FAM50A, LAGE3, PLXNA3, UBL4A, GMFG, LRFN1, MPP1, MIR4530, ZFP36, MED29, PAF1,
SAMD4B, LOC729987, GK5, PLS1, NAGK, MPP7, LINC00963, DOLK, NUP188, C9orf78, TOR1A, TOR1B, FNBP1, MIR181A1HG, PLOD2, LINC02913, NAALADL2, FRRS1, TFDP2, IFNL1, IFNL3, WAC-AS1, PLSCR4, PLSCR2, PTGES,
PLSCR5, DACH2, MIR3156-3, ATR, NCS1, GPR107, WAC, LOC100272217, ASS1, PRRX2, ZNF829, ALMS1P1, ZER1, ZDHHC12, LOC100506100, SPOUT1, ENDOG, PHYHD1, LRRC8A, TBC1D13, SET, PKN3, UQCRFS1, PLSCR1, CPA3,
CPB1, RPA4, AGTR1, PCDH11X, FNTA, POMK, HGSNAT, DYNC2I2, SPTAN1, GLE1, TEC, EXOSC2, SIAH2, PRDM12, POTEA, RPS6KA6, KYAT1, ODF2, SLC27A4, GUSBP4, WWTR1-AS1, GYG1, ZNF568, ZNF345, AK1,
MIR4672, ST6GALNAC6, TENM1, POP4, LOC401134, CHRNB3, ENPP4, PLA2G7, SLC25A27, TDRD6, LOC100505835, FUBP3, LINC00906, ERICH6, PFN2, LOC646903, CYLC1, RPL12, SNORA65, RALGDS, OBP2B, GBGT1, GTF3C5, ABO, GFI1B,
TSC1, MIR219A2, MIR219B, CERCAM, URM1, PIP5KL1, ST6GALNAC4, GTF3C4, RPL7A, ADAMTS13, SURF1, SURF2, SURF4, MED22, SNORD36A, SNORD36C, SNORD36B, STKLD1, SNORD24, REXO4, ZNF420, MIR586, MIR3156-2, HLTF, HLTF-AS1,
RNF13, ZNF790-AS1, COQ4, TRUB2, TMPRSS11F, ZNF790, PAEP, LRFN3, WWTR1, HCST, TYROBP, TM4SF4, HPS3, ANKRD66, ZNF565, ZNF146, PPP1R26, PPP1R26-AS1, OBP2A, CFAP418-AS1, RUNX2, ENPP5, CYP39A1, LCN1, ZNF79,
PIERCE1, MRPS2, LRSAM1, TSLIG3C, RASGRP4, SPACA9, NCK2, SERP1, EIF2A, ZNF573, HDX, FAM163B, DPM2, MYMK, LOC728752, CACFD1, SLC2A6, ADAMTSL2, ANKUB1, COMMD2, LOC644554, MRPS12, SARS2, LOC100631378, TM4SF1,
ZFP30, WDR87, TTF1, DDX31, SURF6, BARHL1, MED27, FBXO17, RCAN2, ARHGAP33, TMEM250, SLC2A8, LGALS4, PROSER3, LIN37, HSPB6, U2AF1L4, PSENEN, IGFLR1, GARNL3, NACC2, ZNF567, CFHR1, ZNF571, ZNF850,
KCNT1, CFAP77, LCN9, SOHLH1, GLT6D1, NIBAN2, LINC01502, NFKBID, NPHS1, APLP1, KIRREL2, CP, HNRNPL, RINL, NFKBIB, CCER2, SIRT2, EIF3K, CLIP3, ALKBH6, SYNE4, SDHAF1, COX7A1, LOC285000, VSTM2B,
COMP, MAP4K1, ZNF585A, ZNF260, TNFRSF21, TM4SF18, SPRED3, GGN, PSMD8, CRTC1, ZNF781, ZNF607, TSC22D2, AK8, MIR4669, DBH, ZNF566, TSLIG2, MIR2861, CDK9, MIR3960, ENG, FPGS, CFAP157, PTRH1,
TTC16, SH2D3C, TOR2A, EEIG1, UCK1, ZNF585B, FBXO27, SETX, ZNF383, CAMSAP1, CAPN12, NTNG2, LOC284412, ZNF570, PRODH2, UBAC1, FIBCD1, OPN5, LGALS7, ECH1, ADGRF4, LGALS7B, POU3F3, KMT2B, SWI5,
GOLGA2, PTGES2-DT, PTGES2, MIR199B, MIR3154, DNM1, ZNF540, ZNF571-AS1, ZNF793, MEP1A, SLC25A25-AS1, THAP8, MRPS9, POLR2I, PELI1, TBCB, CAPNS1, BBLN, LCN2, CD2AP, CIZ1, HCRT, GHDC, KCNH4, NAIF1,
RAPGEF1, RYR1, QRFP, SELENOT, SLC25A25, MIR3911, LOC644189, ZFP82, KRTDAP, SARDH

Low copy number (1606):
ABAT, TRIML2, TRIML1, SORBS2, AGXT, ILF3, BOK, XRCC1, C20orf96, ESPNL, ZFP42, DEFB132, MARCHF11, SLC38A5, ATP10A, DRC11, AQP12A, COPS8, DDX12P, COL4A2-AS1, RBCK1, CALHM1, CALHM2, ERICH6B, F11,
GRB10, RNU6-66P, LOC643387, SSUH2, PDCD1, HDLBP, PDCD11, SCLY, PDGFRL, TBC1D20, ACKR3, LCP1, SEC31A, MSL3, RTL10, IFT54, KIF1A, DEFB129, DEFB128, DEFB127, LINC01107, OR6B2, OR6B3, NRSN2, TWIST2,
EXOC2, TRIB3, RTP5, PRR21, CSNK2A1, ATG4B, MYO10, ENTREP2, KRT77, NCBP3, COL15A1, MIR3183, MGC16025, TMEM272, KLKB1, PER2, PRLH, MIR4441, MIR4440, SRARP, NEU4, HCCS, HES6, TIRAP, RAB17,
THAP4, HSP90AA4P, LOC151174, SEPTIN2, ZCCHC3, MAB21L4, RNPEPL1, KLHL30, NDUFA10, COL6A3, LOC200772, TLR3, TLR7, GREB1, STK25, CYP4V2, OVOL1, CELA2A, FLJ38576, GNB1L, MIR575, ARMC2, F11-AS1, ASB1, ANO7,
CEACAM7, SLC7A2, DTYMK, NFIB, ING5, BDKRB1, CEACAM5, CHCHD3, SOX12, FRG1, NPHP1, BOK-AS1, ZNF215, GRK5, NKX3-1, STC1, NKX2-6, XPO7, NPM2, FGF17, ENTPD4, DOK2, SFTPC, MIR320A, POLR3D,
PHYHIP, REEP4, LGI3, GFRA2, SORBS3, BIN3-IT1, C8orf58, PDLIM2, PIWIL2, PP14571, MIR149, FBXL7, MTERF4, SNED1, NAA40, COX8A, DUSP28, SNORD115-20, SNORD115-14, SNORD115-16, SNORD115-17, SNORD115-21, SNORD115-18, SNORD115-19, SNORD115-15,
SNORD115-13, KRTAP2-1, PADI1, CDYL2, ILKAP, BIN1, PPFIBP2, ITGA11, ITGAE, PCSK2, TSPAN11, ATXN3L, FANCB, LINC00313, LINC01203, FLJ43879, TMSB4X, TPSG1, OTUD7A, COPS9, GNA11, GAL3ST2, SYTL5, GS1-600G8.3, AMELX,
FAM9C, PPP1R7, LOC150935, GLIS1, D2HGDH, CACNA1H, CES5A, GABBR2, SLC6A2, SMPDL3B, CAPN10, FIGN, RBM44, SMTNL2, KRT83, MOSPD2, GPR35, OR10P1, ANKRD11, HOMER2, PAK4, ANKS6, SMIM17, ZNF470, ZNF71,
PLCB1, NUDT18, HR, TNFRSF10A, R3HCC1, TNFRSF10A-DT, TNFRSF10B, DMTN, LOC286059, FHIP2B, CTRC, EFHD2, FHAD1, PRAMEF17, PRAMEF16, PRAMEF20, PRAMEF19, LOC391003, ATP2C2, TMEM51, ANKMY1, ZNF256, BCAR1, NFIC, SNORD115-43,
SNORD115-29, SNORD115-36, SNORD115-11, CPLANE2, NECAP2, ARHGEF19, SDHB, UQCRHL, ATP13A2, SZRD1, FBXO42, CROCCP3, DDI2, LOC100507156, SLC25A34, AGMAT, FBLIM1, DNAJC16, CASP9, CELA2B, CCDC180, LOC646719, SLC35D2, ZNF782, LOC100132781,
ZNF510, LOC441455, HABP4, PRXL2C, ZNF367, PLEKHM2, PPM1L, SLC39A14, ZNF837, ZNF497, A1BG-AS1, A1BG, ZSCAN22, MIR4754, RGS10, PPP3CC, TMEM82, XPA, NCBP1, ANP32B, HEMGN, TRMO, TRIM14, FOXE1, NANS,
ADAD2, PSD3, GRIK4, STK32B, XKR6, LOC339166, MIR3667HG, MYH11, NDE1, SV2C, FTHL17, POFUT3, SHROOM2, CFP, TIMP1, MIR4269, PDHA1, CA5B, UBA1, INE2, INE1, USP11, KIFC3, TRAPPC2, TASL,
SCML1, GUCY2GP, CNKSR2, PHEX-AS1, TCEANC, SYN1, MYO3B, GALNT12, LOC339975, GEMIN8, CBLL2, GK, TECTB, PHKA2-AS1, CORO2A, MIR23C, UXT, EIF1AX, CDK16, TBC1D4, PHEX, YY2, DNASE1, RPS6KA3, ELK1,
MBTPS2, ZNF182, MIR2467, SCARNA9L, PKD1L1, MAP7D2, EGFL6, UXT-AS1, RAB9A, PI16, RBM10, TRAP1, ZRSR2, KLHL34, TBX22, MIR4769, RS1, TXLNG, RBBP7, PAK5, PHKA2, NR0B1, CDKL5, ARAF, TSPAN9,
SNORA11C, SMPX, NDUFB11, MIR4786, BEND2, TKT, RAB20, TGFBR1, MIR4673, VCX3A, ZNF835, ZIM2, PEG3-AS1, PEG3, MIMT1, ZFP28, ZNF749, ZNF17, VN1R1, TBC1D2, ANGPTL7, MTOR-AS1, MTOR, SRM, EXOSC10,
EGR3, RHOBTB2, CHMP7, TNFRSF10D, BMP1, LOC254896, TMEM51-AS1, GPC1, STOX1, ZNF416, ZIK1, ZNF134, ZNF530, ZNF772, ZNF550, ZNF549, ZNF586, FKBP1AP1, ZNF776, AQP12B, SUGT1P4-STRA6LP-CCDC180, LOC100499484, GAS2L1P2, CTSV, TAB3,
ZNF418, ZNF587, EPHA2, ENPP6, ZBTB17, SPEN-AS1, RPS5, ZNF584, LOC646862, TDRD7, LOC158434, HSD17B3, CDC14B, BACH2, NIPBL, ZNF814, ZNF417, TMOD1, DOC2B, AUTS2, CIROZ, TARDBP, MASP2, NCALD, PAGE3,
MAGEH1, MIR4536-1, USP51, PAGE5, PAGE2, VCF2, OTOS, SP140L, CXorf58, LINC01545, KLHL15, RUSC2, LOC729609, ZFX-AS1, RNASE13, SUPT20HL2, SUPT20HL1, MIR548AX, BMX, SCARNA23, ZXDB, RGN, AP1S2, PRDX4, ZFX,
EIF2S3, RAMP1, UBE2F-SCLY, GRPR, ZNF157, UBE2F, CA5BP1, OFD1, ZNF41, KRTAP10-12, MLPH, MAGEB2, MAGEB3, MAGEB1, MAGEB4, SAT1, S100G, LOC400655, CXXC1P1, ASB9, JADE3, ARX, PRDM16, ZNF582-DT, ZSCAN5B,
ZNF583, ZNF667-AS1, ZNF471, ZSCAN5A, ZNF304, TRAPPC2B, ZNF547, ZNF543, ZNF548, AURKC, ZNF805, ZNF460, ZNF587B, IGFBP7-AS1, MAD2L2, FBXO2, FBXO6, FBXO44, UBIAD1, DISP3, MIR4632, RNU6-48P, CFAP107, DHRS3, AADACL4,
PRAMEF12, ZIM3, DUXA, ZNF264, ZNF274, ZNF8, SLC27A5, ZNF324B, ZNF446, NCMAP, SLC71A3P, ZNF324, OR2L3, ZNF211, ZSCAN4, ZNF773, ZNF671, MIR4715, ALOX5AP, ZSCAN1, C19orf18, LOC100128398, MFAP2, MTNR1A, MAGEB6,
VENTXP1, PPP4R3C, DRAXIN, NPPA, NPPA-AS1, NPPB, C9orf152, KIAA2013, PEBP4, PADI2, SPEN, SCD5, LINC00092, TSTD2, ABR, ACOT11, THAP3, PHF13, DNAJC11, FOXR2, PIK3CD-AS1, PIK3CD, UBQLN2, PAGE2B, ALAS2,
COL4A2, PRKCZ, FAM149A, DGCR6, TLR8-AS1, TLR8, SPIN2A, USP9X, NYX, AGAP1, BCLAF3, OTC, ZNF674-AS1, APOO, MPC1L, MIR221, ZNF674, RP2, DDX53, RPGR, SMS, GLRA2, MED14, NCOR2, MIR222,
ATP6AP2, CXorf38, FARP2, PTCHD1, DDX3X, MYH9, LOC100132831, SYAP1, SCML2, RAI2, CLTRN, MIR4768, VEGFD, ACE2, ASB11, PPEF1, ZNF542P, ZNF667, PADI6, PADI4, AADACL3, USP29, TNFRSF1B, ZNF544, MIIP,
PRKAG2, PDPN, OMA1, ZNF154, ZNF551, ZNF552, ZNF329, ZSCAN18, ZNF135, ZNF606, GPLD1, SNORD115-10, SNORD115-5, SNORD115-9, SNORD115-12, SNORD109A, SNORD109B, MAGEB18, DCAF8L1, MAGEB10, AGTRAP, CLCN6, MTHFR, SLC35F1, LRRFIP1,
SLC2A7, ENO1-AS1, ENO1, CA6, LOC158435, PLOD1, GPR157, MIR34A, SLC2A5, DUX4L4, PGD, CORT, CENPS-CORT, CENPS, DFFA, OTUB1, TAS1R1, ZXDA, UQCRBP1, RRAGB, KLF8, MTRNR2L10, SMC1A, RIBC1, MIRLET7F2,
MIR98, HSD17B10, HUWE1, PFKFB1, SNORA11, MAGED2, TRO, WNK3, FAM120C, TSR2, GNL3L, ITIH6, FGD1, CDH23, CHST7, ZNF81, NHS, COL5A1, ALLC, CTPS2, ARSD, REPS2, AIG1, POLA1, PIGA,
PPP1R2C, FAM131C, GPR34, VCX3B, FAM47B, HERC2P9, CCAR2, PASK, BIN3, ZBTB45, ACTL8, TNFRSF8, LRRC38, ADGRD1, MFN2, GCLC, LOC441454, ATP6V0E2, CLVS1, CTNNBIP1, LZIC, NMNAT1, RBP7, FXN, GRXCR1,
FAT1, MIR4689, SPIN3, TSPYL2, SSX8P, GPR173, XAGE3, SPANXN5, XAGE5, APEX2, SSX7, GSPT2, MAGED1, SPIN2B, LINC01060, MID1IP1, CD300C, SLC9A7, GPR82, TSPAN7, LOC100288814, KRABD4, FAM9B, FAM9A, NOTCH1,
TRAK1, ARHGEF10L, RCC2, PADI3, TNS2, LOXL2, VAMP3, EIF2D, IGF1R, ZNF419, MIR3147, ZNF582, FTSJ1, EBP, PORCN, KCNH1, DCAF8L2, SLC45A1, MIR5586, IRF2, ATP6V0E2-AS1, F2RL1, ZNF862, UBE4B, GABRA5,
DEFB125, DEFB126, CTSG, GZMH, GZMB, CMA1, HERC2P7, RNU6-53P, GOLGA8EP, CASZ1, RPL22, RNF207, NOL9, PLEKHG5, TNFRSF25, HES2, ESPN, MIR4252, GPR153, HES3, KDM5C, PRAMEF10, PRAMEF4, FAAH2, DCTD,
MPHOSPH8, ALDH3A1, MAOB, MAOA, FUNDC1, NDP, GPM6B, RBM19, MIR4770, TMEM47, CBLN3, NFATC4, CCDC88C, ERCC6L2-AS1, PIK3R1, TRIM28, ICMT, DHRS4L1, UTS2, CLEC6A, ERCC6L2, GOLT1B, SNORD115-31, SNORD115-32, SNORD115-41,
SNORD115-23, SNORD115-22, SNORD115-25, SNORD115-24, SNORD115-26, SNORD115-28, SNORD115-40, SNORD115-48, SNORD115-37, SNORD115-33, SNORD115-30, PWAR4, SNORD115-34, SNORD115-35, SNORD115-38, SNORD115-39, SNORD115-47, SNORD115-42, SNORD115-45, SNORD115-44, AJAP1, SDC1, PWAR1, SNORD115-1, SNORD115-2,
SNORD116-8, SNORD116-6, SNORD116-25, SNORD116-27, SNORD116-21, SNORD116-10, SNORD116-12, SNORD116-24, SNORD116-26, SNORD116-22, SNORD116-23, SNORD116-28, SNHG14, SNORD116-4, SNORD116-1, SNORD116-20, SNORD116-19, SNORD116-18, SNORD116-11, SNORD116-13, SNORD116-15, SNORD116-14, SNORD116-17, SNORD116-16, SNORD64,
SNORD107, SNORD108, PWARSN, PWAR5, SNURF, SNORD115-3, NPAP1, SNORD116-5, SNORD116-7, SNORD116-2, SNORD116-9, SNORD116-3, WDR13, TBC1D25, RBM3, RIPK3, MIR4307, PLXNA4, GOLGA8IP, WHAMMP3, LINC01551, FOXG1, DHX38, SPX, CLEC4E,
CLEC4D, ORAI2, KIF1B, KCNAB2, ZBTB48, CHD5, IQSEC2, GAGE12C, GAGE1, GAGE6, CCDC22, NUDT11, GAGE12H, GAGE12B, GAGE12D, GAGE12E, GAGE12G, CACNA1F, BMP15, MIR502, GAGE5, GAGE4, GAGE13, GAGE8, MIR188,
MIR501, FOXP3, PPP1R3F, MIR532, GAGE7, MIR362, GAGE12I, GAGE12J, GAGE12F, CCNB3, GAGE2D, GAGE2E, GAGE2A, GAGE2B, GAGE2C, MIR500A, MIR500B, MIR660, PDK3, CLCNKB, ARSH, ARSL, ZNF630, MIR651, KHNYN,
SDR39U1, NYNRIN, MCF2L, RECQL, HDAC4, UBE2M, NRL, CPNE6, CHMP2A, FITM1, DCAF11, EMC9, PSME2, PSME1, PARK7, PCK2, TNFRSF9, SPSB1, PER3, LDHB, TJP1, SNORD115-27, LINC00929, SNORD116-29, MOB2,
SYP, GPKOW, WDR45, PLP2, PQBP1, PRICKLE3, TIMM17B, ERAS, PIM2, SLC35A2, PCSK1N, GATA1, MAGIX, GLOD5, WAS, SUV39H1, FRG2, ADCY4, LTB4R, CIDEB, LTB4R2, NIPA1, TUBGCP5, EIPR1, KCNJ8,
PCDHA11, TMEM201, PEMT, IQSEC1, TBC1D1, MST1L, FAM47C, MIR1296, HERC2P2, THAP9-AS1, THAP9, LINC01546, MXRA5, LOC389906, KLHL21, USP27X-DT, USP27X, NUDT10, DGKK, AKAP4, LINC01281, FAM167A, ACOT9, DIPK2B, GPR143,
ACOT7, C2CD5, IAPP, PYROXD1, TNFRSF10C, ERRFI1, CARMIL3, RNF31, CHMP4A, NEDD8, NEDD8-MDP1, REC8, TM9SF1, IPO4, GMPR2, TSSK4, MDP1, TINF2, IRF9, LINC00645, ETNK1, CMAS, RGS6, UBE3A, MZF1,
PRAF2, HDAC6, TFE3, CCDC120, GRIPAP1, KCND1, OTUD5, NOP9, ABCC9, LINC00937, H6PD, LOC63930, DPP6, LOC100506388, CFAP47, MAGEB16, LOC653486, AICDA, MFAP5, MST1P2, H2AP, MKRN3, MIR4508, NDN, PAGE4,
PAGE1, SH3KBP1, DUSP21, CASK, SLCO1A2, PGCKA1, ADGRG2, DOCK4, RABGGTA, TGM1, PWRN1, MECOM, LOC283683, LOC100131691, DHRS1, PRDM2, PRKCH, SLCO1C1, CCHCR1, PDLIM5, PZP, PZP2P, LINC00987, A2M-AS1, DYNLT3,
XK, CYBB, PRRG1, RIMKLB, HNRNPCL2, PHC1, M6PR, MAGEL2, MAP3K15, WWC3, ANOS1, VCX2, ATP1A4, CYP2E1, NOVA1, FMN1, LOC286359, CENPBD2P, LINC00612, NIPA2, SPATA21, HERC2P10, PCDHA10, CROCCP2, NPHP4,
LIN54, PHF8, EFHC2, PRPS2, RAB3C, DERA, SLCO1B7, GYS2, PTPRN2, MIR5090, MIR4467, ALKBH4, LRWD1, POLR2J, RERGL, PCDHA8, PCDHA9, PCDHA2, PCDHA3, PCDHA1, PCDHA6, PCDHA7, PCDHA4, PCDHA5, A2M,
MIR3974, SLCO1B3, MIR548F5, CAPZA3, PLCZ1, RERE, MYOM2, PRKX, ERP27, SMCO3, H2AJ, H4C16, WBP11, BCOR, HSPB7, SKP1P2, STRAP, VPS13D, EPS8, PWRN2, KLRG1, A2ML1, NBPF1, HERC2, CLEC2D,
CLSTN1, PNPLA7, PLEKHA5, ART4, ARHGDIB, CLEC1A, CLEC7A, C12orf60, SPACA5B, SPACA5, MID1, TSPEAR, CLEC9A, CLEC2A, CLEC2B, CLEC12B, CLEC12A, KLRF2, KLRF1, TENM2, CD69, KLRC4, KLRC3, DIP2C, PRIM2,
LOC100506393, LOC374443, LANCL3, GUCY2C, KLRD1, GABARAPL1, KLRK1, KLRC4-KLRK1, ARSF, PDE6H, MGP, LMO3, CLCNKA, MAGOHB, CLEC1B, KLRA1P, MGST1, TAS2R50, TAS2R10, TAS2R8, TAS2R9, TAS2R7, PRH1, TAS2R13, PRR4,
PRH2, TAS2R14, CLECL1, STYK1, SNORD115-4, RERG, KCNB2, CYFIP1, PVT1, TAS2R42, KLRB1, PDE3A, LDLR, PIK3C2G, AEBP2, IL1RN, PLBD1, ATF7IP, CLCN5, HAR1B, HAR1A, KLRC1, SLCO1B1, TAS2R30, ANO2,
GOLGA8S, PRB3, SNORD115-6, TAS2R20, YBX3, PTPRO, TAS2R31, PRB4, SSX5, OR2L13, SNRPN, SNORD115-7, JMJD1C, ASIC2, VCX, OLR1, SSX3, LINC01559, TAS2R46, LINC01252, LOC100130744, LOC100506314, GSTM4, OTULINL, CD300LD-AS1,
CD300LD, NBPF4, STXBP6, SNORD123, SNHG18, TAS2R1, TMEM52B, OCA2, VSTM1, MIR548AJ2, GYG2, NLGN4X, TFPT, LOC400736, TARM1, GABRG3, LOC100128714, LOC100129917, MIR4637, ANKH, MIR614, GPRC5D, CCT5, MARCHF6, CMBL,
KAZN, PCGF3, CLCN4, PRPF31, SRPX, CNOT3, LENG1, OSCAR, NDUFA3, TSEN34, EMP1, TMEM86B, SSX1, MANSC1, LOH12CR2, GUSBP10, LILRB5, PPP6R1, HSPBP1, OTULIN, BRSK1, PKD1L1-AS1, DDX47, RPL13AP20, SNORD115-8,
CACNG6, ZNF784, ANKRD33B, PTGFRN, MIR372, MIR373, MIR371B, MIR371A, MIR516B1, MIR518A2, MIR517C, MIR522, MIR521-1, MIR519A1, MIR527, MIR520H, MIR516A1, MIR518E, ROPN1L, PIR, SLC35G5, LRP5L, HNRNPA1P10, TMC4, MBOAT7,
PRAMEF14, PRAMEF15, PRAMEF9, SLC6A18, MIR613, LOC100130849, PTPRH, SNORA15, CCT6A, PSPH, FKBP9P1, LILRP2, LILRB1, LILRA2, LILRA1, SSC5D, SBK2, SBK3, ZNF628, CDKN1B, NAT14, SHISA7, ISOC2, ZNF865, ZNF524,
ZNF579, FIZ1, BASP1-AS1, NCR1, RPL21P28, TMEM150B, IL11, KMT5C, COX6B2, GARIN5B, TMEM190, GCNT2, LINC00525, LINC02902, TDH, CD300E, CCDC106, ZNF581, ZNF580, EPN1, ABCC4, DUSP16, NLRP12, MIR520E, MIR519E,
MIR515-1, MIR515-2, MIR523, MIR525, MIR520C, MIR520A, MIR521-2, MIR519D, MIR526A1, MIR524, MIR520F, MIR517A, MIR520B, MIR518C, MIR518B, MIR518F, MIR526B, MIR1283-1, MIR519C, MIR518D, MIR518A1, MIR1283-2, MIR519B, MIR516B2, MIR526A2,
MIR516A2, MIR519A2, MTRR, FASTKD3, ATPSCKMT, LAIR1, LAIR2, KIR3DX1, LILRA4, CDC42EP5, LENG9, TTYH1, UBE2S, LENG8, DAP, BASP1, SLC6A19, PIR-FIGF, TAS2R19, FAM234B, EPS8L1, UBE2QL1, MED10, DNAAF3, PPP1R12C,
SYT5, MRPS17, ZNF713, LILRB2, MIR4752, CHCHD2, NUPR2, PHKG1, GPR19, SUMF2, LINC01018, MIR4749, PTOV1, CREBL2, APOLD1, RPL28, TMEM238, DNAH5, MYADM, U2AF2, FCAR, NLRP9, CACNG8, MIR935, MIR4751,
MIR1323, MIR498, MIR512-2, MIR512-1, PRAMEF11, MIR517B, MIR520G, MIR520D, LINC02145, CFAP90, LOC401177, CACNG7, NLRP4, MIR4636, XG, FAM167A-AS1, LRP6, MIR4457, CLPTM1L, MIR4458, SPRYD3, SRD5A1, GSG1, TENT4A, TNNI3,
LILRB4, VOPP1, PTOV1-AS1, RPS9, NLRP7, RCN3, SLC6A3, CDC14C, TBC1D17, MIR4750, GABRB3, SIGLEC16, DPRX, KIR2DL3, NLRP13, SRI, LILRA5, STEAP4, MIR4278, MIR4635, ARHGAP6, SUN3, HUS1, C7orf57, UPP1,
SEPTIN14, NIPSNAP2, MIA-RAB4B, RAB4B-EGLN2, EGLN2, SNRPA, RAB4B, MIA, DKFZp434L192, EGFR-AS1, NSUN2, EFNA5, PNKP, SEC61G, FUZ, MED25, ADM5, MIR5088, CPT1C, PRMT1, BCL2L12, IRF3, IZUMO2, NOSIP, PRRG2,
AKT1S1, ZNF479, GAK, SCAF1, HTR7P1, DTNBP1, RRAS, LINC01020, FCGRT, SDHAP3, B9D2, EXOSC5, TMEM91, BCKDHA, TGFB1, PRR12, SNAR-D, SNAR-B2, SNAR-B1, HLA-J, GRM3, TMEM243, TP53TG1, ABCB4, ZNF808,
LINC01446, SLC25A40, DBF4, DOCK8, MTMR9, LSP1, SYT8, TNNI2, LOC100506688, NKD2, CMIP, NBDY, LOC442132, LOC284379, HPVC1, SLC12A7, ZNF331, ZNF813, ZNF137P, TNNT1, IRX1, MIR124-1, MIR124-1HG, MIR597, NUMBL,
COQ8B, ZNF473, ACTMAP, VSTM2A-OT1, VSTM2A, MIR150, SNORD32A, SNORD34, SNORD33, RPL13A, RPS11, SNORD35A, SNORD35B, LOC650226, KCNC3, NAPSB, TSKS, BCL2L14, AP2A1, MYH14, GP6, NLRP5, PRODH, BIRC8, FAM90A27P,
VN1R4, ZNF845, ZNF347, CYP2S1, EXOC3-AS1, CYP2A13

Gene set: HCC1599
disease: primary ductal carcinoma (Cell Line Ontology, CLO_0003641)
